microRNA set: ALKBH5
Species: Homo sapiens
Database: miEAA, miRTarBase mature

microRNAs (66):
- hsa-miR-1207-5p
- hsa-miR-1253
- hsa-miR-125a-3p
- hsa-miR-1277-5p
- hsa-miR-1915-3p
- hsa-miR-193a-3p
- hsa-miR-193b-3p
- hsa-miR-2278
- hsa-miR-29b-2-5p
- hsa-miR-3148
- hsa-miR-3153
- hsa-miR-3154
- hsa-miR-3190-5p
- hsa-miR-3202
- hsa-miR-3665
- hsa-miR-3674
- hsa-miR-3680-3p
- hsa-miR-376a-5p
- hsa-miR-4434
- hsa-miR-4435
- hsa-miR-4516
- hsa-miR-4531
- hsa-miR-4666b
- hsa-miR-4698
- hsa-miR-4722-5p
- hsa-miR-4726-3p
- hsa-miR-4732-5p
- hsa-miR-4736
- hsa-miR-4747-5p
- hsa-miR-4760-5p
- hsa-miR-4763-3p
- hsa-miR-4773
- hsa-miR-4795-5p
- hsa-miR-484
- hsa-miR-5002-5p
- hsa-miR-5011-3p
- hsa-miR-5196-5p
- hsa-miR-5584-5p
- hsa-miR-5681a
- hsa-miR-5701
- hsa-miR-5703
- hsa-miR-607
- hsa-miR-6076
- hsa-miR-609
- hsa-miR-615-3p
- hsa-miR-651-3p
- hsa-miR-656-3p
- hsa-miR-659-3p
- hsa-miR-665
- hsa-miR-6733-5p
- hsa-miR-6739-5p
- hsa-miR-6764-5p
- hsa-miR-6770-5p
- hsa-miR-6797-3p
- hsa-miR-6832-5p
- hsa-miR-6840-3p
- hsa-miR-6886-5p
- hsa-miR-7150
- hsa-miR-7515
- hsa-miR-766-5p
- hsa-miR-7977
- hsa-miR-8061
- hsa-miR-8063
- hsa-miR-92a-3p
- hsa-miR-9500
- hsa-miR-96-5p
